Phenotype: bone growth
Species: Danio rerio
Database: ZFIN single-gene phenotypes, by affected structure or process
Description: The increase in size or mass of a bone that contributes to the shaping of that bone.
Identifier: GO:0098868
Parent terms: is a organ growth; part of bone development
Child terms with annotated genes: endochondral bone growth (6)
Aspect: biological process

Genes whose perturbation gives this phenotype (3):
- gja1b (gap junction protein alpha 1b): (decreased process quality) gja1b<tl28d/+> ZDB-PUB-160430-1
- wrn (WRN RecQ like helicase): (decreased process quality) wrn<sa34829/sa34829> ZDB-PUB-220920-33
- shox (shox homeobox): (decreased process quality) shox<sa41471/+> ZDB-PUB-220920-33; (decreased process quality) shox<sa41471/sa41471> ZDB-PUB-220920-33

Further genes annotated to more specific terms (6):
- ext2 (exostosin glycosyltransferase 2)
- foxe1 (forkhead box E1)
- gnptab (N-acetylglucosamine-1-phosphate transferase subunits alpha and beta)
- psmb1 (proteasome 20S subunit beta 1)
- slc35b2 (solute carrier family 35 member B2)
- uxs1 (UDP-glucuronate decarboxylase 1)
